# carbonyl reductase (NADPH) activity

Organism: Mus musculus
Source: Gene Ontology annotations
Aspect: molecular function
Evidence codes: IBA biological aspect of ancestor; IDA direct assay; IEA electronic annotation; ISO sequence orthology; ISS sequence or structural similarity; TAS traceable author statement

Catalysis of the reaction: a secondary alcohol + NADP+ = a ketone + H+ + NADPH.

Genes annotated directly (13):
- Cbr1 (carbonyl reductase 1): enables, TAS PMID:8661038; IEA; ISS; IBA; 1 more
- Cbr1b (carbonyl reductase 1B): enables, IEA; IBA; ISO
- Cbr2 (carbonyl reductase 2): enables, IDA PMID:7705352; TAS PMID:8805511; IEA; IBA
- Cbr3 (carbonyl reductase 3): enables, IEA; ISS; IBA; ISO
- Dcxr (dicarbonyl L-xylulose reductase): enables, IBA; IEA
- Dhrs1 (dehydrogenase/reductase 1): enables, ISS; IEA; ISO
- Dhrs2 (dehydrogenase/reductase member 2): enables, IEA; ISO
- Dhrs4 (dehydrogenase/reductase 4): enables, IEA; ISS; IBA; ISO
- Dhrs7 (dehydrogenase/reductase 7): enables, ISS; ISO
- Dhrs7l (dehydrogenase/reductase 7 like 1): enables, ISO
- H6pd (hexose-6-phosphate dehydrogenase (glucose 1-dehydrogenase)): enables, IEA
- Hsd11b1 (hydroxysteroid 11-beta dehydrogenase 1): enables, IEA
- Kcnab1 (potassium voltage-gated channel, shaker-related subfamily, beta member 1): enables, ISS; ISO; IEA

Identifier: GO:0004090
Parent terms: is a alcohol dehydrogenase (NADP+) activity
